Organism: Homo sapiens
Source: Harmonizome dataset GO Biological Process Annotations
Set type: biological process
Association: gene-biological process associations from curated gene annotations
Measurement: association by literature curation

Genes (10):
DPYSL4 GDA DPYS CRMP1 ALDH6A1 XDH DPYD DPYSL5 DPYSL2 DPYSL3

Set: nucleobase catabolic process
The chemical reactions and pathways resulting in the breakdown of a nucleobase, a nitrogenous base that is a constituent of a nucleic acid. (Gene Ontology, GO_0046113)
Link: http://amigo.geneontology.org/amigo/term/GO:0046113
